Organism: Mus musculus
Source: Mouse Genome Informatics, Mammalian Phenotype annotations of single-gene genotypes

Genes whose perturbation gives this phenotype (4):
- Fgfr2 (fibroblast growth factor receptor 2): Fgfr2<svs>/Fgfr2<svs> PMID:12666202
- Nkx3-1 (NK3 homeobox 1): Nkx3-1<tm1Hha>/Nkx3-1<tm1Hha> PMID:10906459; Nkx3-1<tm1Mms>/Nkx3-1<tm1Mms> PMID:10215624; Nkx3-1<tm1Siz>/Nkx3-1<tm1Siz> PMID:11002344
- Hoxa13 (homeobox A13): Hoxa13<Hd>/Hoxa13<+> PMID:10210434
- Fem1b (fem 1 homolog b): Fem1b<tm1Mms>/Fem1b<tm1Mms> PMID:18816836

Phenotype: decreased prostate gland duct number
fewer than normal minute canals that pass the prostatic secretions to the urethra
Identifier: MP:0000666
Synonyms: decreased number of prostate ducts; decreased prostate duct number; reduced number of prostate ducts; reduced prostate duct number
Parent terms: is a abnormal prostate gland duct morphology
